very-low-density lipoprotein particle remodeling
Homo sapiens, Harmonizome dataset GO Biological Process Annotations 2025

The acquisition, loss or modification of a protein or lipid within a very-low-density lipoprotein particle, including the hydrolysis of triglyceride by hepatic lipase or lipoprotein lipase and the subsequent loss of free fatty acid. (Gene Ontology, GO_0034372)

Link: http://amigo.geneontology.org/amigo/term/GO:0034372
Set type: biological process
Association: gene-biological process associations from curated gene annotations
Measurement: association by literature curation

Genes (7):
APOA4, APOC2, APOE, CETP, LCAT, LIPC, LPL
